Organism: Pseudomonas aeruginosa PAO1
Source: Gene Ontology annotations
Aspect: molecular function
Evidence codes: IEA electronic annotation

Genes annotated directly (1):
- PA3455 (hypothetical protein): enables, IEA

GO term: polyphosphate:AMP phosphotransferase activity
Catalysis of the reaction: (polyphosphate)n + AMP = (polyphosphate)n-1 + ADP.
Identifier: GO:0043751
Synonyms: PAP
Parent terms: is a phosphotransferase activity, phosphate group as acceptor
